Organism: Mus musculus
Source: Alliance of Genome Resources disease annotations
Evidence codes: IEA electronic annotation

Associated genes (1):
- Sox9 (SRY (sex determining region Y)-box 9): implicated via orthology, IEA based on SOX9 (Hsa)

Disease: 46,XX sex reversal 2
A 46,XX sex reversal that has material basis in heterozygous duplication or triplication of a 68-kb regulatory region -584 to -516 kb upstream of the SOX9 gene on chromosome 17q24.
Identifier: DOID:0111763
Synonyms: chromosome 17q24 duplication syndrome; SRXX2
Parent terms: is a autosomal dominant disease; is a 46,XX sex reversal; is a 46 XX gonadal dysgenesis
